mevalonic aciduria
Danio rerio, Alliance of Genome Resources disease annotations

A peroxisomal disease that is characterized by cortical atrophy, microcephaly, dysmorphic facies, muscular hypotonia and intellectual disability and has material basis in mutation in the MVK gene that results in deficiency of mevalonate kinase and impaired cholesterol. biosynthesis.

Identifier: DOID:0050452
Synonyms: DEFICIENCY OF MEVALONATE KINASE; HIDS; MEVA; mevalonate kinase deficiencies; mevalonate kinase deficiency; mevalonicaciduria
Parent terms: is a Hypergammaglobulinemia; is a Metabolic Brain Diseases, Inborn; is a Hereditary Autoinflammatory Diseases; is a peroxisomal disease
Evidence codes: IEA electronic annotation

Associated genes (9):
- apcs (amyloid P component, serum): marker via orthology, IEA based on CRP (Hsa)
- tnfa (tumor necrosis factor a (TNF superfamily, member 2)): marker via orthology, IEA based on TNF (Hsa)
- crp6 (C-reactive protein 6): marker via orthology, IEA based on CRP (Hsa)
- crp3 (C-reactive protein 3): marker via orthology, IEA based on CRP (Hsa)
- crp7 (C-reactive protein 7): marker via orthology, IEA based on CRP (Hsa)
- crp5 (c-reactive protein, pentraxin-related 5): marker via orthology, IEA based on CRP (Hsa)
- tnfb (tumor necrosis factor b (TNF superfamily, member 2)): marker via orthology, IEA based on TNF (Hsa)
- mvk (mevalonate kinase): implicated via orthology, IEA based on ERG12 (Sce), MVK (Hsa)
- crp4 (C-reactive protein 4): marker via orthology, IEA based on CRP (Hsa)
